# Pierpont syndrome

Organism: Mus musculus
Source: Alliance of Genome Resources disease annotations
Evidence codes: IEA electronic annotation; TAS traceable author statement

An autosomal dominant intellectual developmental disorder that is characterized by distinctive facial characteristics, especially when smiling, plantar fat pads, and other limb anomalies and that has material basis in heterozygous mutation in the TBL1XR1 gene on chromosome 3q26.

Associated genes (1):
- Tbl1xr1 (Tbl1x/y related 1): implicated, TAS (Tbl1xr1<em2H>) PMID:35416977 | implicated via orthology, IEA based on TBL1XR1 (Hsa)

Identifier: DOID:0081362
Synonyms: Plantar lipomatosis-facial dysmorphism-developmental delay syndrome; Plantar lipomatosis, unusual facies, and developmental delay; Plantar lipomatosis-unusual facies-developmental delay syndrome; PRPTS
Parent terms: is a autosomal dominant intellectual developmental disorder; is a syndrome; is a lipomatosis; is a Facies; is a Developmental Disabilities
